GO term: glucosidase II complex
Species: Rattus norvegicus
Database: Gene Ontology annotations
Description: A heterodimeric complex that catalyzes the trimming of glucose residues from N-linked core glycans on newly synthesized glycoproteins.
Identifier: GO:0017177
Parent terms: is a endoplasmic reticulum protein-containing complex; is a glucosidase complex
Aspect: cellular component
Evidence codes: IBA biological aspect of ancestor; IEA electronic annotation; ISO sequence orthology

Genes annotated directly (2):
- Prkcsh (PRKCSH beta subunit of glucosidase II): part of, IEA; ISO
- Ganab (glucosidase II alpha subunit): part of, IBA; IEA; ISO
